Organism: Rattus norvegicus
Source: miRDB v6.0
Method: targets predicted by MirTarget, scored from 50 to 100; a score above 80 is most likely real

Predicted targets, score 80 to 90 (27):
Ankrd29, Arpc1a, Cpsf6, Dgkb, Gls, Gpr85, Ina, Invs, Itga6, Klhl28, Lgalsl, Lrrn1, Marcksl1, Nr2f2, Nr4a3, Olig2, Pdia5, Rab21, Rap1gds1, Rnf34, Slc60a1, Socs5, Tcea1, Tmem185a, Ublcp1,
Zbtb11, Zfp53

Predicted targets, score 90 to 100 (19):
Acss2, Atad1, Cyp2c11, Grip1, Has3, Ifi30, Msx2, Nexmif, Plekha8, Rab30, Slc18a1, Slc20a1, Slc35f5, Slc6a8, Sparc, Tmem134, Vldlr, Wbp4, Ywhah

microRNA: rno-miR-374-3p
